PD086065
Homo sapiens, Probes & Drugs

Targets (7):
- PLG (plasminogen): biochemical pActivity 6.37
- PRSS3 (serine protease 3): biochemical pActivity 6.72
- F2 (coagulation factor II, thrombin): biochemical pActivity 4.19
- PRSS2 (serine protease 2): biochemical pActivity 6.72
- PRSS1 (serine protease 1): biochemical pActivity 6.72
- TPSAB1 (tryptase alpha/beta 1): biochemical pActivity 8.27
- KLKB1 (kallikrein B1): biochemical pActivity 4.37
